Gene list: PMC6694122-41467 2019 11591 MOESM7 ESM.xlsx-f CEBPA DEGs-Gene CEBPA
Species: Homo sapiens
Database: Enrichr library Rummagene transcription factors
Study: PMC6694122
Set type: gene sets mined from supplementary tables of open-access papers
Resource: https://rummagene.com/

Genes (1067):
RNASE3 BIN1 MICOS10 SLC17A9 CFD COMMD7 HEXA C1QTNF4 LUC7L3 GATA2 EBPL RAB37 RNH1 PGAM4 GCH1 RHOH PSMA7 TFDP2 TSPAN2 AK1 RPS7 ASAP1 NPR3 NPDC1 PELI1
BLOC1S1 SRSF11 CCL18 CPEB4 KRT8 PNISR ANAPC5 APPL1 RPL30 CEP68 RPS5 GPAT3 CKS2 LILRB5 ITGA4 MIF IL18 CFP MAFB MAMDC2 NPM1 HCK EVL TPT1 CNST
RPL12 SLC7A7 RPL27A MYL4 CD200 EIF3E SLC2A5 TNFSF13B BLVRA SAMHD1 CD74 CAST EGR2 PXN RRP1B ST6GALNAC4 IGSF6 ADGRG1 PRSS3P2 ACSBG1 HOPX MX1 ELOVL1 SLC4A1 NDUFB1
SERPINB1 CD68 ANXA1 LTC4S NREP CTSS HSH2D LYAR SMYD3 BLVRB FOS ATXN7L3B PRSS57 BNIP3L GPR65 RPL37 GNPTAB CCR1 FOSB ZAP70 ATP5F1E CPVL MYO1F ITGAM ABLIM1
SEPTIN11 SAT1 NCF2 RPS27 SPNS3 COMMD3 MAGED2 RAB5IF TCIRG1 GADD45B NUCB2 CDC42 MTG1 CDA CITED2 ATXN10 HMBS RPS12 RBPJ CTSG CD164 LYZ CD36 AHSP RPS6
HINT1 TCF4 OASL IL1RN BCL6 METTL9 A4GALT TEC NDUFS6 KDM5B RPL39 SLIRP NINJ1 PLP2 HMOX1 RGCC GAMT SERF2 THEMIS2 JUP P2RY13 RPL4 FXYD6P3 NUP214 ATP6V0E1
CCND2 FBXL5 RCSD1 IL10RA OSM VNN1 MAST4 FLT3 HK1 SEPTIN6 PICALM CD86 SLC24A4 NAIP ZFP36L1 MAP3K1 ATG3 FGFR1OP2 HLA-DQB2 MEGF9 IDS SEC61G PGM1 CKB MME
MACF1 GSTP1 MIMS2 RAC1 CD1D LGALS3 PLEKHA5 PIGM PNN ELOB RPS15A TSC22D1 RBM47 CCNI ATP5MJ ZFP36L2 CD82 LYST NFAM1 SYPL1 HBD MARCKSL1 TPPP3 SMIM24 PSTPIP1
INPP4B AQP3 RPS21 LY96 UPF2 H2AC8 CCND3 STK26 TMSB4X MATK ALDOA P2RX1 TTC3 VIM TEX30 TNFRSF14 SPTA1 PRC1 RPS25 RARA GPX1 IER2 GLIPR2 EPOR ABHD5
TYMP TMEM14EP TMEM220 PAWR ZZZ3 ARPC5 RPL14 HBB S100Z SCMH1 FAM216A DPYSL2 FGR MS4A7 TPSB2 PLAGL1 OSCAR APOC1 IFITM2 RPL3 TNNT1 TCEAL3 SORL1 PGD FABP5
SLC2A14 FCER1A CD4 TAF15 CEBPD SECTM1 MPO ATP1B2 CD37 PKLR JUNB CD14 PCBP1 NR4A1 MZT2B RPL5 NPC2 FXYD6 ARAP1 CAPG RHD XBP1 FOXP1 PXDN UBC
BBX LIMS1 TIA1 PYCARD LRRC25 SMC4 ARHGDIB IGLL1 BST2 RAB27B HNRNPA1L3 IGFBP7 DCAF7 ZNF292 ROBO3 FNBP1 TNFRSF10C NBEAL1 RBMX CDCA7L ATP6V1B2 APEX1 BCAT1 AGTRAP RACK1
ADPRM EEF1B2 HBEGF HERC2 RPL18 ARGLU1 N4BP2L2 ITM2C RPL6 HACD1 PLBD1 ANKRD28 CALR CDKN1A IFIT1 RNASE1 MXD1 LILRA3 PPP1R15A FCGR2A LILRB2 STMN1 KLF2 CHD9 RPL34
FN3K RUFY1 POLE4 ID2 DBI RPL7A NYNRIN MSH6 MT1X CPNE1 PLD4 NASP IMPDH2 RPLP1 TLR4 SLC2A3 THEM4 SCCPDH COPE CLEC7A AKR7A3 MPEG1 OAT FCER1G CELF2
SERPINA1 ACTG1 LDHA NUCLEOLIN BZW2 MBOAT7 LGALS3BP MAP7 TSPAN14 RPL11 RGS2 SELENBP1 CHCHD3 DDIT4 PYHIN1 OAZ1 RASSF4 MSRB1 HELLS C3AR1 OTULINL IQGAP1 PRDX1 RIPOR2 PHB1
S100A11 RSRP1 FGL2 SET RASSF1 PILRB UBE2D1 AK2 OGT LDHB TNFRSF10D PTPN7 CAPN2 CASP1 RPS2 IFNGR1 LSM7 EEF1G ZNF521 MCEMP1 NUCKS1 SLC25A36 CNIH4 CPOX MMRN1
CAVIN1 KLF4 RPL19 TRAPPC5 IFI30 IGLL5 PSMB6 CA2 RUNX1 RPL22 BEX3 TRAPPC6A GNAI1 MZT2A ARMH1 DCTPP1 COMMD3-BMI1 AHNAK GUK1 MNDA HAGH RPL28 PRKACB GATA1 TSTD1
TRAF5 ALOX5AP ZFAND5 TNFRSF4 SLC25A37 EID1 ANK1 IL10 CX3CR1 JUND DMXL2 DNAJA4 LMNA RPL13A CD48 PTP4A2 PEBP1 S100A9 DDAH2 KAT6B HMGN1 ESYT1 KLF3 OSBPL9 SPINK2
CDK6 NR6A1 MYL6B HNRNPA1L2 HMGA1 PRSS3 APP GPX7 LAPTM4B ACSL1 RPL26L1 RBBP7 HSD17B12 UBE2E1 CD163 CHRNA7 ZFP36 APLP2 RPL31 AKR7L FOLR2 FOSL2 MCM3 SELENOP ZNRF1
FTL IL17RA PSMD9 MEST MAL AFF3 VSIR SOX4 SNRPN SIRPA SLC39A10 SPINT2 RPS10 SH3BGRL3 HBA2 CYBA ATF5 TM7SF3 FHL3 TNFRSF18 NIT2 S100A10 ANXA5 MDK CSTA
CCR2 SIGLEC1 SPON1 SLC43A2 RPL35A NCOA7 TNFRSF10B SMAP2 NIBAN1 TNFRSF1B GPR183 MRPL20 ATP8B4 TFDP1 PTPRE MCL1 ASAH1 RPS28 SPTBN1 MPG TUBA4A AURKAIP1 ATP6V0D1 FCGR1A BMI1
STX17 ATP5MF RETN S100A8 KDSR KCNAB2 RAB31 ARHGAP15 GAPT TOM1 RNASEK EVI2B ARHGAP25 GNG5B MTX1 PFDN5 TSPAN17 HSP90AB1 RPL26 KIT GTF3A ZDHHC1 INPP5D RPL36AL NBDY
FMNL1 CCNB1IP1 STX11 LPIN1 BCL11A PTPRCAP ARF6 TPM4 C5AR1 EGFL7 RCN2 TESC ZRANB2 ADAM28 RPL13 ANGPT1 PRELID1 RGP1 RBBP4 NHLRC3 NIBAN2 AOAH FECH IFIT1B CEBPB
SORBS3 EPB42 KCTD12 SAMSN1 CPSF6 RPL36 FSCN1 ASGR2 ACADM H2AC4 ARL6IP4 RPL23A GYPE OAS1 HSP90AB3P PDE7A LY86 AP1S2 SLC31A2 POU2F2 RXRA TUBA1A SIRPB1 RFESD FAM178B
TLCD4 CTSV LMO4 TCEAL5 MPIG6B GABARAP MTHFD2 GRB2 RPL9 ASGR1 CLEC10A CHRFAM7A TMEM123 MLEC PGAM1 PHF3 MFAP2 TKT CHD1L HMGB2 BCL2A1 PADI4 HOXA7 RAMP1 EHBP1L1
WARS1 NCF1B GAS7 LPCAT2 MYB GNS CYBB SEC61B UROD ARHGAP22 CBFA2T3 HSPB1 GNB2 CALCRL GUCY1A1 SCPEP1 TOX LST1 ATP5F1EP2 RPL32 LILRB1 LGALS1 ARPC1B NET1 RPL10A
HPGD RAC2 NRIP1 AMD1 RPLP0P6 RPS27A MKNK2 FRMD4B DARS1 NONO SYNGR2 NUDT5 POLD4 CTSW ODF2L ANXA2 RPS23 UBXN11 MAGED1 NME1-NME2 HERPUD1 SRSF10 RPLP0 GASK1B NPM2
DNMT3A RPL17 EXOSC5 RCBTB2 HLA-DRA SLC16A3 SIGLECL1 ANKRD10 CDC20 UQCR11 CLNS1A PRG2 TMEM167A S100A6 S100A4 ITM2A SYTL1 HDAC1 FANCL RNASE6 TNFSF10 SPI1 SIGLEC24P PRSS21 NADK
RHAG LSM2 NAGK NPW COMMD6 EFHD2 PLEC MGST3 NOP10 MTF2 HRH2 TMEM14B ERMAP MEF2C DDX17 ARHGEF6 TLR2 FCN2 NME2P1 RHOB ADH5 ZNF22 RCC1 MACROH2A1 EEF1A1
RNASE2 CLTC RPS19 GYPB BTG1 PSIP1 CTSL MS4A6A FPR1 PDLIM1 MAPRE2 HSD17B11 FCGR1BP ALAS2 DENND10P1 LGALS2 RPS3A CD300C HMGN3 DUT EFNA1 PTPN6 TMSB10 CST3 TMED10
MYL6 GNB5 FLI1 RBX1 HHEX TUBA1B MAP2K3 GPBAR1 TCEAL9 CA1 CD300E CAVIN2 CPXM1 IGF2BP2 ISG15 AP2S1 HES6 HSPG2 MAX NMU NUMB ERG KRT18 AKR1A1 SLC11A1
SRGN LILRA6 HMGN2 ERMP1 INKA1 PBXIP1 IRF7 LITAF CCL3L3 RPS18 FOLR3 SELPLG ELF1 LRBA ZEB2 STAB1 ITGA6 CALHM2 GYPA VCAN LILRA4 OSBP2 EMP3 NAAA TM4SF1
PROM1 REXO2 METTL26 NCF1 FLNA POMP ADGRE5 SLC18A2 CYTL1 GRN BTF3 ERGIC1 GLRX AKR7A2 IL7R NFATC2 TYROBP TIMP1 RPS8 MLC1 MBOAT2 TFDP3 RPSA SNURF EAF2
CTSB POLE EIF3L CRIP1 HK3 DNMT3B ETS2 KHDRBS1 CPPED1 RPL29 ZNF428 SELENOH CDCA7 ST13 SCARF1 ANAPC11 IFITM3 SMARCA2 LRP1 HNRNPDL TNFAIP2 CAPNS1 CCL3 CHST11 NHP2
MS4A6E HBQ1 SSBP2 HADH TMEM156 FYB1 GNG5 CCNB2 FHL1 DMTN USP11 PSMB3 CTSZ RNF220 NAP1L1 TOLLIP FBL CTSH RPS29 LAMTOR4 ATP6V0C MRPL57 SOD2 UBAC1 OSGEP
DUSP1 TESPA1 CPA3 MEGF6 DENND10 CD69 FABP5P3 SH3BP5 GNG11 PTCH2 ADRM1 AREG CFL1 LTA4H SLC31A1 NDUFB9 SMIM1 FTH1 ZEB1 RERE NRXN2 TSPAN32 LIPA EHD2 LILRA2
SERPING1 CORO1A HBA1 ADD2 TSPAN3 ABI2 NCF1C DNAJC1 MSI2 CIRBP RPS14 REEP5 PLAUR ITGB2 RPS3 TUBB2A MT2A ARPC4 ALOX5 POLR2L MZB1 FCN1 LILRA1 ENO1 KLF1
ATRX PPM1F MEIS1 ARHGEF10L MX2 COPS9 TRIB1 HLA-DQB1 RBMS1 UCP2 PET100 PRSS2 PSAP IER3 CD34 RHCE GNA15 FCHSD2 LILRA5 NAMPT TPT1P8 MRPL52 NME2 TNFRSF10A GPX4
CCL3L1 LMAN1 EEF1A1P5 SMARCC1 HOXA9 ST13P5 TREM1 PCMTD1 OCIAD2 SETSIP FAM219B NOP53 OGFRL1 IL3RA DOK2 EIF4B ANXA2P2 ACAP1 ST13P4 FKBP4 PFKP HCST ATP6V0B EEF2 BEX4
ATP2A3 TAOK3 STXBP2 TAF1D NFIA EIF1 TPSAB1 DYNLT5 RCN1 MTSS1 CNTRL SATB1 RHOG ARRB2 SDCCAG8 TFPI RPS4X TUBB RPSA2 CNN2 HNRNPA1 KPNB1 MEAF6 CSTB ABI3
CD55 COX7B SPTB SIRPG CTSD TUT4 ADA MS4A3 CLEC12A NUDT4 SETBP1 TMEM14DP SCHIP1 QTGAL SDCBP MRPL16 OFD1 PLIN2 SPARC GPCPD1 TSPO VASP GRINA PHGDH TMEM35B
HIGD1A TTC14 ISYNA1 FCGRT GSN RAB11FIP1 CSF3R ADGRE2 ELMO1 PARP1 NFKBIA DENR PTAFR SGK1 ARF4 CALM1 PLXDC2 SPN TIMP2 PHACTR1 RPAP2 CDKN2D GNAI2 RBPMS RPS24
PRSS1 ATP2C1 CMTM3 RPL36A COTL1 TMEM14C RPL15 RPL18A MIIP KCNH2 SLC38A1 SCAF11 MSRB3 SH3BP2 ELOC RRM2 RNF168
